microRNA set: POLG2
Species: Homo sapiens
Database: miEAA, NPInter mature

microRNAs (11):
- hsa-miR-25-3p
- hsa-miR-29a-5p
- hsa-miR-29b-2-5p
- hsa-miR-320b
- hsa-miR-320c
- hsa-miR-320d
- hsa-miR-363-5p
- hsa-miR-367-3p
- hsa-miR-4429
- hsa-miR-92a-1-5p
- hsa-miR-92b-3p
